Organism: Gallus gallus
Source: miRDB v6.0
Method: targets predicted by MirTarget, scored from 50 to 100; a score above 80 is most likely real

Predicted targets, score 80 to 90 (101):
ABTB1, ACBD3, AKT3, ARL6, ARMH3, ASB7, ATAD2, BLCAP, BMT2, BRWD3, CACNB4, CAMK2A, CCSAP, CCSER1, CDHR1, CDK5RAP1, CEP170, CIMIP1, CMC2, CSF2RB, CTSZ, CXCL14, CYSLTR1, DESI1, DGKD,
ENDOUL, EVC, FAM102A, FAM168B, FAM234B, FBXL15, FOXK1, FZR1, GAB2, GABRA2, GDAP1L1, GLP2R, GOLGA3, GPR17, GRIN1, GRK5, HDHD5, HES5A, HEY2, HTT, IDH3A, IPPK, IRS4, JAK2, JCAD,
KDM6A, KSR1, LIAS, LOC426456, LPP, LRRC34, LRRN1, MAD2L2, MED13, METTL14, MOSPD2, NDUFAF7, NPR3, NUDT13, OSGIN1, PABIR1, PCCA, PLA2G15, PLCE1, PLEKHA5, POLK, PRUNE2, RAB5B, RARS2, RGS4,
RIT2, RUNX1, SAMD12, SERBP1, SGSH, SH3BGRL3, SIN3B, SLC10A7, SLC22A15, SLC38A6, SNAP29, SNX32, SNX4, SRPRB, STIL, SYNGR3, TERB1, TERF1, TMEM17, TPP2, TRAF3IP2, TRIB2, TTC39C, UBLCP1, UBXN2B,
ZFHX3

Predicted targets, score 90 to 100 (42):
ADGRB1 AFF4 ARFGAP1 B9D1 BHLHE40 C1GALT1C1 C6orf89 CERT1 CHDH CHRNA7 CRCBL DOC2B FAM219A GRIFIN IDI1 KBTBD8 KCNJ4 KCTD7 KDM7A KMT5A LGI2 LOC418414 LOC423752 LPIN2 MFSD4A
N4BP2 PALM2AKAP2 PCMTD2 PRIMPOL PRKCDBP PURG RBFOX1 SLC25A36 SMAD5 STXBP6 SUCLG2 TAPT1 TFAP2B USP48 XKR6 XPR1 ZBTB43

Transcript models since retired from RefSeq, score 80 or more (105):
XM_015291912 XM_015280154 XM_015288813 XM_015294063 XM_414420 XM_015288466 XM_015292536 XM_015279494 XM_015294593 XM_015291988 XM_004942027 XM_015283228 XM_004935456 XM_004939384 XM_015283222 XM_015291883 XM_015279854 XM_004945340 XM_004945336 XM_004948161 XM_015284730 XM_015291896 XM_015280165 XM_015280167 XM_004937722
XM_004937046 XM_015296316 XM_015280168 XM_015279241 XM_015275618 XM_015277634 XM_015288794 XM_015280178 XM_015278298 XM_015280179 XM_015286513 XM_015291936 XM_015277214 XM_015291886 XM_015297154 XM_015283054 XM_015286159 XM_015280169 XM_004937723 XM_015277222 XM_015276230 XM_015288805 XM_015291903 XM_004942024 XM_015288465
XM_015285483 XM_015283224 XM_015280182 XM_015277635 XM_015283021 XM_429858 XM_015291870 XM_004940072 XM_015283221 XM_015291876 XM_015283984 XM_015286512 XM_015288236 XM_419477 XM_015279856 XM_015293720 XM_015277636 XM_015294493 XM_015280157 XM_004944148 XM_015291924 XM_015293968 XM_015279525 XM_015291953 XM_015291892
XM_015283225 XM_003642478 XM_015288579 XM_004942023 XM_015282543 XM_015288799 XM_015294594 XM_015280152 XM_004945338 XM_004936202 XM_015293641 XM_015280180 XM_004937731 XM_015278116 XM_015291932 XM_015283226 XM_004937725 XM_015291980 XM_015294595 XM_015283223 XM_015277216 XM_015291960 XM_015280175 XM_015280166 XM_015283966
XM_015280177 XM_015278297 XM_015299299 XM_015294589 XM_004935457

microRNA: gga-miR-6584-5p
